abnormal retina ganglion cell dendrite morphology
Mus musculus, Mouse Genome Informatics, Mammalian Phenotype annotations of single-gene genotypes

any structural anomaly of the highly branched tree-like process of neurons in the retina that receive neural inputs via bipolar, horizontal and amacrine cells

Identifier: MP:0020339
Synonyms: abnormal retinal ganglion cell dendrite morphology
Parent terms: is a abnormal dendrite morphology

Genes whose perturbation gives this phenotype (2):
- Prickle3 (prickle planar cell polarity protein 3): Prickle3<em1Mxg>/Y PMID:32516135; Prickle3<em1Mxg>/Prickle3<+> PMID:32516135
- Slc25a46 (solute carrier family 25, member 46): Slc25a46<atc>/Slc25a46<atc> PMID:28376086
